Organism: Xenopus tropicalis
Source: Alliance of Genome Resources disease annotations
Evidence codes: IEA electronic annotation

Associated genes (1):
- man2c1 (mannosidase, alpha, class 2C, member 1): implicated via orthology, IEA based on MAN2C1 (Hsa)

Disease: congenital disorder of deglycosylation 2
A carbohydrate metabolic disorder characterized by variable associated features such as dysmorphic facies, impaired intellectual development, and brain anomalies, including polymicrogyria, interhemispheric cysts, hypothalamic hamartoma, callosal anomalies, and hypoplasia of brainstem and cerebellar vermis that has material basis in homozygous or compound heterozygous mutation in the MAN2C1 gene on chromosome 15q24.
Identifier: DOID:0060990
Synonyms: CDDG2; MAN2C1-RELATED DISORDER
Parent terms: is a autosomal recessive disease; is a congenital disorder of deglycosylation; is a intellectual disability; is a Facies; is a brain disease
